Gene set: BIOCARTA_BOTULIN_PATHWAY
Species: Homo sapiens
Database: MSigDB 2026.2.Hs, BioCarta pathways
Description: Blockade of Neurotransmitter Relase by Botulinum Toxin

Members (5):
STX1A SNAP25 CHRNA1 CHRM1 VAMP2
